Organism: Homo sapiens
Source: miEAA, miRPathDB GO Molecular function mature

microRNAs (7):
hsa-miR-519b-3p hsa-miR-519a-3p hsa-miR-519c-3p hsa-miR-130b-3p hsa-miR-33a-5p hsa-miR-548az-5p hsa-miR-548t-5p

microRNA set: ceramide phosphoethanolamine synthase activity
